# allergic cutaneous vasculitis

Organism: Homo sapiens
Source: Alliance of Genome Resources disease annotations
Evidence codes: IDA direct assay

A hypersensitivity vasculitis that results in inflammation of small blood vessels, characterized clinically by palpable purpura, which is a slightly elevated purpuric rash over one or more areas of the skin.

Associated genes (1):
- CSF3 (colony stimulating factor 3): implicated, IDA PMID:20100783

Identifier: DOID:11450
Synonyms: allergic cutaneous angiitides; Allergic Cutaneous Angiitis; allergic cutaneous vasculitides; autoimmune hypersensitivity angiitis; Cutaneous Leukocytoclastic Angiitides; Cutaneous Leukocytoclastic Angiitis
Parent terms: is a skin disease; is a hypersensitivity vasculitis
